GO term: U12-type catalytic step 2 spliceosome
Species: Gallus gallus
Database: Gene Ontology annotations
Description: A spliceosomal complex that contains the U12, U5 and U6atac snRNPs bound to a splicing intermediate in which the first catalytic cleavage of the 5' splice site has occurred. The precise subunit composition differs significantly from that of the catalytic step 1, or activated, spliceosome, and includes many proteins in addition to those found in the U12, U5 and U6atac snRNPs.
Identifier: GO:0071018
Synonyms: minor catalytic step 2 spliceosome
Parent terms: is a U12-type spliceosomal complex; is a catalytic step 2 spliceosome
Aspect: cellular component
Evidence codes: IEA electronic annotation

Genes annotated directly: part of, IEA (24):
RAB33A, CWC15, SNRPN, SF3B4, PPIL2, EFTUD2, SF3B5, BUD13, SNW1, CWC22, SNIP1, SNRPGP15, SF3B6, SCNM1, CRNKL1, SF3B1, PHF5A, SNRPD2, SNRNP200, SNRPF, PLRG1, SRRM1, SNRNP40, SF3B3
